# Carboxypeptidase Activity (GO:0004180)

Organism: Homo sapiens
Source: Enrichr library GO Molecular Function 2026
Set type: genes annotated to a Gene Ontology molecular function
Resource: http://www.geneontology.org/

Genes (38):
- ACE2 (angiotensin converting enzyme 2)
- AEBP1 (AE binding protein 1)
- AGBL1 (AGBL carboxypeptidase 1)
- AGBL2 (AGBL carboxypeptidase 2)
- AGBL3 (AGBL carboxypeptidase 3)
- AGBL4 (AGBL carboxypeptidase 4)
- AGBL5 (AGBL carboxypeptidase 5)
- AGTPBP1 (ATP/GTP binding carboxypeptidase 1)
- BLMH (bleomycin hydrolase)
- CNDP1 (carnosine dipeptidase 1)
- CPA1 (carboxypeptidase A1)
- CPA2 (carboxypeptidase A2)
- CPA3 (carboxypeptidase A3)
- CPA4 (carboxypeptidase A4)
- CPA5 (carboxypeptidase A5)
- CPA6 (carboxypeptidase A6)
- CPB1 (carboxypeptidase B1)
- CPB2 (carboxypeptidase B2)
- CPD (carboxypeptidase D)
- CPE (carboxypeptidase E)
- CPM (carboxypeptidase M)
- CPN1 (carboxypeptidase N subunit 1)
- CPO (carboxypeptidase O)
- CPVL (carboxypeptidase vitellogenic like)
- CPZ (carboxypeptidase Z)
- CTSA (cathepsin A)
- CTSZ (cathepsin Z)
- FOLH1 (folate hydrolase 1)
- MATCAP1 (microtubule associated tyrosine carboxypeptidase 1)
- MINDY1 (MINDY lysine 48 deubiquitinase 1)
- MINDY2 (MINDY lysine 48 deubiquitinase 2)
- NAALAD2 (N-acetylated alpha-linked acidic dipeptidase 2)
- NAALADL1 (N-acetylated alpha-linked acidic dipeptidase like 1)
- PEPD (peptidase D)
- PRCP (prolylcarboxypeptidase)
- SCPEP1 (serine carboxypeptidase 1)
- VASH1 (vasohibin 1)
- VASH2 (vasohibin 2)
